Organism: Homo sapiens
Source: Enrichr library DepMap WG CRISPR Screens Broad CellLines 2019
Set type: genes whose CRISPR knockout reduces the fitness of a cancer cell line
Resource: https://depmap.org/

Genes (404):
TVP23C, ELAVL1, ATP5PB, KDSR, VDAC1, LENG1, CCDC12, CEP97, DPM1, TSLIG1, VPS54, FSAF1, MYCBP, NSMCE4A, ITGAV, GADD45GIP1, WAPL, TAPT1, CYP4F11, EMC6, RAD23B, TTC14, DSCC1, COG7, MGAT1,
H2BC15, ARF1, RRAGA, DERL2, DDX39B, RAB7A, COG6, PIGS, SMCR8, LIN54, GPI, MCRS1, ACD, COX11, KDELR2, RAD1, SLX9, ADCY3, NSRP1, EMC2, CMIP, NFYA, XRCC1, GIGYF2, SSB,
NUP58, TUBD1, TAF13, DNAJB6, CEP68, SLC22A15, BORCS8, DNMT1, TRMT61A, HSPA13, WWTR1, CCDC144A, GOLGA2, SSR2, AIP, RSAD1, ALG9, GGTLC1, ATXN7L3, PABIR1, ACACA, FUBP1, CD2BP2, GOLGA6L10, UCN,
HM13, GTF3C3, ARMC6, MSL1, ALG6, EXT1, TIGD1, PIGH, BTF3, UTP6, TAF12, DAXX, BTAF1, SLC10A7, B3GNT3, TMEM41B, LIN52, RBM27, CCDC6, YWHAZ, NGLY1, CHTF18, TM9SF2, DHX38, PTTG1,
MON2, DLG5, SRD5A3, TRMT10C, TNKS, CTDNEP1, H2BC10, COMMD4, HAUS2, CTAGE15, EAF1, PRKCSH, CKS1B, NKX2-5, MAP3K7, ALG8, NAGLU, MCM10, GJA1, ABT1, KCNA10, UBIAD1, THRAP3, ATP5MG, PRP4K,
SLC4A5, DNAJB9, MEMO1, C19orf25, ERO1A, BET1, SERF2, KIF20A, MRPL37, CAB39, SUDS3, MAEA, PIGM, YME1L1, GOLT1B, KMT2D, TMEM97, OPA1, RFFL, DTX2, STT3A, GPR137, TMED7, TBL1XR1, PTPN1,
ABCB10, TNPO1, CCDC144NL, H2BC18, B3GAT3, MTRNR2L1, RBM4, CPAP, XPOT, WRAP53, CEP55, DNAJC3, ITGB5, GET4, CYFIP1, ZC3H13, CDCA3, STK11, YAP1, HMCES, PIGW, DPY30, SERP1, ARMC5, SSR3,
UPF3A, CS, EXTL3, TAF3, RER1, TIPRL, CDV3, XPA, SEC23IP, OST4, UBE2C, DNAJC19, CRK, PRDX1, RAB11A, CAMLG, SNRPB2, HSD11B1L, ELMO2, SLC33A1, SREK1, TAF4, ITPKA, UFSP2, RANBP1,
VPS37C, MED27, RAB10, ETAA1, ZNHIT1, INTS12, H2AC7, MRPL46, WASF2, NXT1, MPDU1, ALG3, RNF25, ITGB1, TPBGL, HBS1L, RHEB, SNRPA, UCHL5, ATP6V0D1, RBM33, DDI2, SYVN1, ARPC2, ZNF33B,
ADAT3, TMEM82, OR10C1, SPRING1, TXNDC17, MRPS28, C17orf58, HNRNPCL1, HNRNPUL2, PFDN4, ACTR3, GPHRA, YTHDF2, FOXL2, RNASEH2A, COMMD8, AAAS, DDN, CDH5, CSDE1, RAD50, GTF2F1, H2BC21, ODR4, CRB2,
SLF1, PARN, ACSL3, LURAP1, PXN, DNAJB11, ZBTB7A, VKORC1L1, DPM3, SAR1A, DPPA2, OVCA2, LEMD2, EEF1E1, NUFIP1, ATP13A1, ACTR5, CDS2, ZNF335, PIGB, NDUFB7, GOLGA6L6, GABPB1, ATG9A, PPP1CC,
INO80B, GANAB, SMG8, KAT7, TSC22D2, XYLT2, CTU1, VCL, SMARCA5, EXT2, SREBF1, PI4KB, HS6ST1, TM9SF3, AKIRIN1, KIF22, VPS45, COMMD3, OSBP, MRPS18C, RRAGC, SLBP, GUCA2A, PUM1, RNF103,
RBM5, SP3, DDX19B, POGLUT1, CCP110, ALG12, SOX15, HNRNPH3, AHCYL1, ATXN7L3B, UBE2G2, TFG, MINDY2, HNRNPA1L2, WASHC3, VPS16, GNB1, POLE4, ZFR, COMMD2, TMEM242, TAF1A, ILK, UFC1, ATP5PF,
LSM10, LRRC75A, RBSN, MEAF6, RB1CC1, PSAT1, UBALD1, PRKAR1A, USE1, RAB4A, MED31, EXOC2, TRNP1, ASH2L, PARL, SOCS3, HS2ST1, RBM15, ACOT12, WDR59, LUC7L2, OGFOD1, POLR1G, ASCL5, COIL,
DCAF6, TGFBR1, TRMT6, WASHC5, ALG5, PDCD6IP, SPTSSA, TRAPPC2L, C1orf74, FDX2, SLC25A28, MRPS2, VPS72, PAK2, CLCC1, DOLPP1, CEP152, SUCO, RPL35A, SLC35B2, PTRH1, PNISR, CCND3, GON4L, TEAD1,
SRC, SEMA3F, PRCC, FGFR1, WASHC4, ARHGEF7, POLE3, SAP130, LAMTOR1, B4GALT7, MARCHF5, TP53BP2, SCNM1, ASF1B, SLC2A1, PMM2, GPATCH1, TEFM, SETD5, TOMM70, CASC3, NFATC2IP, TBP, RFC1, NDUFS3,
FIS1, MARK2, POLQ, PIGX

Set: IST-Mes2
